Gene set: HP_PROMINENT_SUPERFICIAL_BLOOD_VESSELS
Species: Homo sapiens
Database: MSigDB 2026.2.Hs, Human Phenotype Ontology
Description: Prominent superficial blood vessels
Exact source: HP:0007394

Members (32):
- AEBP1 (AE binding protein 1)
- ALDH18A1 (aldehyde dehydrogenase 18 family member A1)
- ANTXR1 (ANTXR cell adhesion molecule 1)
- ATP6V0A2 (ATPase H+ transporting V0 subunit a2)
- ATP6V1A (ATPase H+ transporting V1 subunit A)
- ATP6V1E1 (ATPase H+ transporting V1 subunit E1)
- BANF1 (barrier to autointegration nuclear assembly factor 1)
- C1R (complement C1r)
- C1S (complement C1s)
- COG4 (component of oligomeric golgi complex 4)
- FLT4 (fms related receptor tyrosine kinase 4)
- G6PC3 (glucose-6-phosphatase catalytic subunit 3)
- GPR35 (G protein-coupled receptor 35)
- IPO8 (importin 8)
- LEMD2 (LEM domain nuclear envelope protein 2)
- LMNA (lamin A/C)
- MST1 (macrophage stimulating 1)
- NOTCH3 (notch receptor 3)
- PDGFRB (platelet derived growth factor receptor beta)
- PIK3R1 (phosphoinositide-3-kinase regulatory subunit 1)
- POLR3A (RNA polymerase III subunit A)
- PPARG (peroxisome proliferator activated receptor gamma)
- PPP1R15B (protein phosphatase 1 regulatory subunit 15B)
- PTDSS1 (phosphatidylserine synthase 1)
- PYCR1 (pyrroline-5-carboxylate reductase 1)
- RASA1 (RAS p21 protein activator 1)
- SEMA4D (semaphorin 4D)
- SLC25A24 (solute carrier family 25 member 24)
- SLC39A13 (solute carrier family 39 member 13)
- TCF4 (transcription factor 4)
- VEGFC (vascular endothelial growth factor C)
- ZMPSTE24 (zinc metallopeptidase STE24)
